Phenotype: larval arrest (part 3 of 3)
Species: Caenorhabditis elegans
Database: WormBase phenotype annotations
Description: The developmental program of the animals halts at any larval stage and thus fails to reach adulthood. In C.elegans, this occurs anytime during L1-L4 stage.
Identifier: WBPhenotype:0000059
Parent terms: is a larval development variant; is a larval growth variant
Child terms with annotated genes: early larval arrest (393); late larval arrest (118); mid larval arrest (56)

Genes whose perturbation gives this phenotype, continued:
- his-29: (RNAi) WBPaper00006395
- nspb-4: (RNAi) WBPaper00006395
- mrps-5 (Small ribosomal subunit protein uS5m): (RNAi) WBPaper00006395
- cpsf-1: (RNAi) WBPaper00006395; (RNAi) WBPaper00029258
- mpk-1: (RNAi) WBPaper00029258; (RNAi) WBPaper00046120
- T27C4.7: (RNAi) WBPaper00029258
- goa-1: (RNAi) WBPaper00038057
- F53F4.25: (RNAi) WBPaper00024497
- Y77E11A.7: (RNAi) WBPaper00004651; (RNAi) WBPaper00006395
- cdt-1: (RNAi) WBPaper00029258
- Y22D7AL.9: (RNAi) WBPaper00046852
- apr-1: (RNAi) WBPaper00004651; (RNAi) WBPaper00006395; (RNAi) WBPaper00024497
- lpd-9: (RNAi) WBPaper00004651; (RNAi) WBPaper00006395; (RNAi) WBPaper00029258
- mrps-23: (RNAi) WBPaper00004651; (RNAi) WBPaper00004403
- mrpl-24: (RNAi) WBPaper00004402; (RNAi) WBPaper00006395
- lsm-1: (allele) WBPaper00047010; (RNAi) WBPaper00029258; (RNAi) WBPaper00040559
- tba-1: (RNAi) WBPaper00024497
- ppfr-4: (RNAi) WBPaper00029258
- ubq-2: (RNAi) WBPaper00024497; (RNAi) WBPaper00040280
- sdha-2: (RNAi) WBPaper00005599
- prp-8: (RNAi) WBPaper00029258
- stu-10: (allele) WBPaper00003120
- gogo-1: (RNAi) WBPaper00029258
- snu-66: (RNAi) WBPaper00029258
- mdt-26: (RNAi) WBPaper00006395
- aco-2: (RNAi) WBPaper00006395; (RNAi) WBPaper00024269
- ostb-1: (RNAi) WBPaper00006395; (RNAi) WBPaper00024497
- let-418: (RNAi) WBPaper00004651; (RNAi) WBPaper00031057; (RNAi) WBPaper00006223
- rps-28: (RNAi) WBPaper00040559
- pabp-2: (RNAi) WBPaper00004402; (RNAi) WBPaper00005599; (RNAi) WBPaper00006395; 2 more
- cpn-3 (Calponin-homology (CH) domain-containing protein): (RNAi) WBPaper00004402
- cogc-4: (RNAi) WBPaper00006395
- cyh-1: (RNAi) WBPaper00024497
- F29B9.5: (RNAi) WBPaper00004651
- nspb-2: (RNAi) WBPaper00006395
- Y46G5A.t1: (RNAi) WBPaper00029258; (RNAi) WBPaper00031057
- npp-21: (RNAi) WBPaper00006395
- Y62E10A.24: (RNAi) WBPaper00006395
- F27C1.3: (RNAi) WBPaper00004651; (RNAi) WBPaper00006395
- cct-1: (RNAi) WBPaper00006395; (RNAi) WBPaper00024497; (RNAi) WBPaper00040559; 2 more
- F58F12.1: (RNAi) WBPaper00006395
- syd-9: (RNAi) WBPaper00029258
- tbx-33: (RNAi) WBPaper00006395
- arx-5: (RNAi) WBPaper00029258
- algn-11: (RNAi) WBPaper00006395
- mrps-17: (RNAi) WBPaper00006395; (RNAi) WBPaper00024497; (RNAi) WBPaper00029258
- sars-2: (RNAi) WBPaper00040559
- rnp-3: (RNAi) WBPaper00024497
- emb-18: (allele) WB:WBVar00145361
- npl-4.2: (RNAi) WBPaper00005599; (RNAi) WBPaper00006395; (RNAi) WBPaper00024497
- hel-1: (RNAi) WBPaper00029258; (RNAi) WBPaper00031057
- skr-8: (RNAi) WBPaper00005599
- F30A10.13: (RNAi) WBPaper00024497
- paic-1: (RNAi) WBPaper00029258
- gon-14: (allele) WBPaper00006440; (RNAi) WBPaper00029258
- wht-3: (RNAi) WBPaper00029258
- Y57G11C.1147: (RNAi) WBPaper00004651; (RNAi) WBPaper00006395
- dhhc-6: (RNAi) WBPaper00029258
- ttbk-7: (RNAi) WBPaper00006395
- pas-5: (RNAi) WBPaper00006395
- Y57G11C.31: (RNAi) WBPaper00006395; (RNAi) WBPaper00029258
- Y19D10A.16: (RNAi) WBPaper00006395
- ccf-1 (CCR4-NOT transcription complex subunit 7): (RNAi) WBPaper00006395
- rbx-1: (RNAi) WBPaper00006395; (RNAi) WBPaper00029258
- tomm-22: (RNAi) WBPaper00006395; (RNAi) WBPaper00024497
- smk-1: (RNAi) WBPaper00029258
- byn-1: (RNAi) WBPaper00004403; (RNAi) WBPaper00006395
- pash-1: (RNAi) WBPaper00005599
- vha-17: (RNAi) WBPaper00006395; (RNAi) WBPaper00040559; (RNAi) WBPaper00047025
- mrpl-16: (RNAi) WBPaper00004403; (RNAi) WBPaper00006395
- mrps-2: (RNAi) WBPaper00006395
- emb-23: (allele) WB:WBVar00145375
- F55A12.14: (allele) WBPaper00031242
- Y116A8C.50 (ncRNA): (RNAi) WBPaper00029258
- ddx-15: (RNAi) WBPaper00006395; (RNAi) WBPaper00029258; (RNAi) WBPaper00031057
- mir-1830: (RNAi) WBPaper00029258
- teg-4: (RNAi) WBPaper00029258
- rbm-7: (RNAi) WBPaper00024497
- mrps-27: (RNAi) WBPaper00005654
- sel-9 (Suppressor/enhancer of lin-12 protein 9): (RNAi) WBPaper00029258
- hsp-1: (RNAi) WBPaper00006395; (RNAi) WBPaper00024320; (RNAi) WBPaper00036083; 2 more
- ZK686.3: (RNAi) WBPaper00006395
- ril-1: (RNAi) WBPaper00006395; (RNAi) WBPaper00024497
- unc-54: (RNAi) WBPaper00003005
- H06I04.8: (RNAi) WBPaper00006395; (RNAi) WBPaper00024497; (RNAi) WBPaper00029258
- Y41D4B.4: (RNAi) WBPaper00006395
- rnp-4: (RNAi) WBPaper00006367; (RNAi) WBPaper00029258
- his-9: (RNAi) WBPaper00006395; (RNAi) WBPaper00024497
- ampd-1: (RNAi) WBPaper00006395
- rpl-23: (RNAi) WBPaper00006395; (RNAi) WBPaper00024497; (RNAi) WBPaper00040559
- str-245: (RNAi) WBPaper00024497
- sdhd-1: (RNAi) WBPaper00006395
- Y48A6C.4: (RNAi) WBPaper00004403; (RNAi) WBPaper00006395
- pmlr-1: (RNAi) WBPaper00006395
- pmt-1: (RNAi) WBPaper00004651; (RNAi) WBPaper00006395; (RNAi) WBPaper00029127
- sar-1: (RNAi) WBPaper00024497
- lsm-6: (RNAi) WBPaper00047010
- npp-6: (RNAi) WBPaper00006395; (RNAi) WBPaper00006202
- vtip-1: (RNAi) WBPaper00004651; (RNAi) WBPaper00004403; (RNAi) WBPaper00006395
- hars-1: (allele) WBPaper00038291; (RNAi) WBPaper00024497; (RNAi) WBPaper00035931
- Y48G1C.8: (RNAi) WBPaper00024497
- cye-1: (RNAi) WBPaper00005599; (RNAi) WBPaper00005260; (RNAi) WBPaper00006395; 2 more
- tcer-1: (RNAi) WBPaper00029258
- eif-4A3: (RNAi) WBPaper00024497; (RNAi) WBPaper00029258; (RNAi) WBPaper00031057
- dpy-10: (RNAi) WBPaper00040284
- pars-1: (RNAi) WBPaper00004651; (RNAi) WBPaper00006395; (RNAi) WBPaper00024497
- ceh-27 (Homeobox domain-containing protein): (RNAi) WBPaper00029258
- vha-5: (RNAi) WBPaper00006395
- ykt-6: (allele) WBPaper00034768; (RNAi) WBPaper00004403; (RNAi) WBPaper00006395; 1 more
- lir-1: (RNAi) WBPaper00029258
- dad-1: (RNAi) WBPaper00006395
- his-2: (RNAi) WBPaper00006395
- rbd-1: (RNAi) WBPaper00005532; (RNAi) WBPaper00006395; (RNAi) WBPaper00006468
- C06E4.6: (RNAi) WBPaper00024497; (RNAi) WBPaper00029258
- dvc-1: (RNAi) WBPaper00005486
- mrps-18C: (RNAi) WBPaper00004403
- R151.11 (ncRNA): (RNAi) WBPaper00006395; (RNAi) WBPaper00024497
- timm-17B.1: (RNAi) WBPaper00006395
- syx-5: (RNAi) WBPaper00006395; (RNAi) WBPaper00029258; (RNAi) WBPaper00040559
- E02H1.1: (allele) WBPaper00057242; (RNAi) WBPaper00006395; (RNAi) WBPaper00024497
- epc-1: (RNAi) WBPaper00004651; (RNAi) WBPaper00006395
- rpn-6.1: (RNAi) WBPaper00041480
- cox-6C: (RNAi) WBPaper00029258
- Y38A10A.2: (RNAi) WBPaper00004651
- bub-1: (allele) WBPaper00033465
- snpc-1.1: (RNAi) WBPaper00006395
- ned-8: (RNAi) WBPaper00004363
- pdi-6: (RNAi) WBPaper00006395
- xbp-1: (RNAi) WBPaper00025202
- mfsd-13.2: (RNAi) WBPaper00006395
- tsr-2: (RNAi) WBPaper00006395
- hlh-6: (allele) WBPaper00032277
- ppk-1: (allele) WBPaper00031242; (RNAi) WBPaper00006395
- sle-1: (allele) WBPaper00003120
- spo-11: (RNAi) WBPaper00029258
- czw-1: (RNAi) WBPaper00006395
- smgl-1: (RNAi) WBPaper00004402; (RNAi) WBPaper00006395
- flp-2: (RNAi) WBPaper00006395
- rpl-39: (RNAi) WBPaper00006395; (RNAi) WBPaper00029258; (RNAi) WBPaper00040559
- rpc-1: (RNAi) WBPaper00004651; (RNAi) WBPaper00006395
- mir-8205: (RNAi) WBPaper00029258
- K12H4.3: (RNAi) WBPaper00004403; (RNAi) WBPaper00006395; (RNAi) WBPaper00005486
- mlt-9: (RNAi) WBPaper00024497; (RNAi) WBPaper00029258
- nmt-1 (Glycylpeptide N-tetradecanoyltransferase;putative glycylpeptide N-tetradecanoyltransferase): (RNAi) WBPaper00024497; (RNAi) WBPaper00045694
- gars-1: (RNAi) WBPaper00004651; (RNAi) WBPaper00006395
- F56D2.2: (RNAi) WBPaper00031057
- nmy-1: (RNAi) WBPaper00006149
- ced-10: (RNAi) WBPaper00029258
- let-93: (allele) WB:WBVar00242264
- cogc-1: (RNAi) WBPaper00006395; (RNAi) WBPaper00024497
- ire-1: (allele) WBPaper00026830
- Y111B2A.12: (RNAi) WBPaper00004651
- rme-8: (RNAi) WBPaper00006395
- Y25C1A.13: (RNAi) WBPaper00005418
- eif-3.G: (RNAi) WBPaper00006395
- ccdc-55: (RNAi) WBPaper00006395
- eif-2Bepsilon: (RNAi) WBPaper00005654
- swsn-2.2: (RNAi) WBPaper00005599; (RNAi) WBPaper00024320
- F26D10.24: (RNAi) WBPaper00024320; (RNAi) WBPaper00036083; (RNAi) WBPaper00046852; 1 more
- his-1: (RNAi) WBPaper00006395; (RNAi) WBPaper00029258
- algn-2: (RNAi) WBPaper00006395
- apd-3 (AP-3 complex subunit delta;AP-3 complex subunit delta domain-containing protein): (RNAi) WBPaper00026639
- mrps-12: (RNAi) WBPaper00029258
- lpl-1: (RNAi) WBPaper00004651
- mrps-9: (RNAi) WBPaper00006395; (RNAi) WBPaper00029258
- sftb-1: (RNAi) WBPaper00029258; (RNAi) WBPaper00058725
- R53.4: (RNAi) WBPaper00005654; (RNAi) WBPaper00006395
- rpl-7A: (RNAi) WBPaper00040559
- eas-1: (RNAi) WBPaper00024497; (RNAi) WBPaper00029258
- mut-15: (allele) WBPaper00059651
- cct-6: (RNAi) WBPaper00006395; (RNAi) WBPaper00029254; (RNAi) WBPaper00046852
- rps-12: (RNAi) WBPaper00006395; (RNAi) WBPaper00040559
- pbs-4 (Proteasome subunit beta type-2): (allele) WBPaper00056554
- ZK856.11: (RNAi) WBPaper00006395; (RNAi) WBPaper00029258
- npp-12: (RNAi) WBPaper00004651
- anc-1: (RNAi) WBPaper00029258
- dut-1 (dUTP diphosphatase): (RNAi) WBPaper00035564
- rnf-113: (RNAi) WBPaper00006395
- act-2: (RNAi) WBPaper00024497; (RNAi) WBPaper00026635; (RNAi) WBPaper00040280; 1 more
- fipr-1: (RNAi) WBPaper00004651
- nduf-9: (RNAi) WBPaper00006395
- his-20: (RNAi) WBPaper00006395
- cchl-1: (RNAi) WBPaper00005659
- his-42: (RNAi) WBPaper00006395
- aex-6: (RNAi) WBPaper00024497; (RNAi) WBPaper00030935
- bud-31: (RNAi) WBPaper00024497
- klp-19: (RNAi) WBPaper00006395
- mrps-10: (RNAi) WBPaper00006395
- Y39E4B.5: (RNAi) WBPaper00024497
- cyp-42A1: (RNAi) WBPaper00029258
- prx-6: (allele) WBPaper00044266
- rpb-7: (RNAi) WBPaper00006395
- F42C5.9: (RNAi) WBPaper00006395; (RNAi) WBPaper00040559
- nhr-25: (RNAi) WBPaper00004124
- cap-1: (RNAi) WBPaper00005599
- ndua-2: (RNAi) WBPaper00004402; (RNAi) WBPaper00006395
- F53F10.9: (allele) WBPaper00031470
- ceh-6: (RNAi) WBPaper00006395
- nspb-1: (RNAi) WBPaper00006395
- rsl-24D1: (RNAi) WBPaper00006395
- mup-2: (allele) WB:WBVar00274914
- C24H12.4: (RNAi) WBPaper00031057
- pas-6: (RNAi) WBPaper00006395; (RNAi) WBPaper00040559
- klp-16: (RNAi) WBPaper00029258; (RNAi) WBPaper00036429
- tbx-8: (RNAi) WBPaper00006477
- F21D5.5: (RNAi) WBPaper00006395
- mdf-1: (RNAi) WBPaper00003830
- his-53: (RNAi) WBPaper00006395
- mrpl-11: (RNAi) WBPaper00004403; (RNAi) WBPaper00006395; (RNAi) WBPaper00024497
- rps-3A: (RNAi) WBPaper00006395; (RNAi) WBPaper00024497
- vha-13: (RNAi) WBPaper00024497
- spcs-2: (RNAi) WBPaper00006395
- skr-7: (RNAi) WBPaper00029258
- his-52: (RNAi) WBPaper00006395
- rab-1: (RNAi) WBPaper00024497; (RNAi) WBPaper00038057; (RNAi) WBPaper00030935
- zyg-1: (allele) WBPaper00003120
- skpo-3: (RNAi) WBPaper00006395
- wrn-1 (ATP-dependent helicase wrn-1): (RNAi) WBPaper00024206
- Y61A9LA.10: (RNAi) WBPaper00006395
- F22D6.16 (ncRNA): (RNAi) WBPaper00029258
- nfyc-1: (RNAi) WBPaper00006395
- K06A4.6: (RNAi) WBPaper00006395
- deps-1: (RNAi) WBPaper00006395
- T25G3.3: (RNAi) WBPaper00005599; (RNAi) WBPaper00006395
- osm-11: (RNAi) WBPaper00029258
- F55F10.1: (allele) WB:WBVar00252603; (RNAi) WBPaper00006395
- aagr-3: (RNAi) WBPaper00005599
- ndub-2: (RNAi) WBPaper00004651
- his-6: (RNAi) WBPaper00006395
- ctr-9: (RNAi) WBPaper00005599
- uba-2: (RNAi) WBPaper00006395; (RNAi) WBPaper00024497
- laf-1: (RNAi) WBPaper00031057
- dcaf-13 (DDB1- and CUL4-associated factor 13): (RNAi) WBPaper00006395; (RNAi) WBPaper00064511
- mrpl-28: (RNAi) WBPaper00006395
- aps-3: (RNAi) WBPaper00026639
- npp-1: (RNAi) WBPaper00006202
- cpr-9 (Peptidase C1A papain C-terminal domain-containing protein): (RNAi) WBPaper00006395
- gpd-1: (RNAi) WBPaper00005599
- F23B12.7: (RNAi) WBPaper00006395
- lin-23: (RNAi) WBPaper00006395
- xrn-1: (RNAi) WBPaper00006308
- W05F2.4: (RNAi) WBPaper00029258
- mrg-1: (RNAi) WBPaper00028985
- cpz-1: (RNAi) WBPaper00006379
- cash-1: (RNAi) WBPaper00029258
- K11H12.12: (RNAi) WBPaper00024497
- rpb-8: (RNAi) WBPaper00006395; (RNAi) WBPaper00029258
- pdcd-2 (MYND-type domain-containing protein): (RNAi) WBPaper00004651
- F42A8.1: (RNAi) WBPaper00005654; (RNAi) WBPaper00040559
- rpn-11: (RNAi) WBPaper00024497
- F08B1.8: (RNAi) WBPaper00029258
- oac-45: (RNAi) WBPaper00024497
- nduv-2: (RNAi) WBPaper00024497
- snr-7 (putative small nuclear ribonucleoprotein G): (RNAi) WBPaper00029258
- isy-1: (RNAi) WBPaper00059062
- ZK177.14: (allele) WBPaper00029006
- mrpl-2: (RNAi) WBPaper00024497
- unc-17: (allele) WBPaper00041267
- F01G4.6: (RNAi) WBPaper00004651; (RNAi) WBPaper00006395; (RNAi) WBPaper00047025
- rpb-12: (RNAi) WBPaper00029258
- eat-2: (RNAi) WBPaper00006395
- mig-6: (RNAi) WBPaper00006395; (RNAi) WBPaper00004504
- rps-3: (RNAi) WBPaper00029254
- sec-10: (RNAi) WBPaper00029258
- prx-14: (RNAi) WBPaper00006395
- abce-1: (RNAi) WBPaper00024497; (RNAi) WBPaper00029258
- ifc-1: (RNAi) WBPaper00024590
- mrps-14: (RNAi) WBPaper00006395; (RNAi) WBPaper00024497; (RNAi) WBPaper00029258
- vha-14: (RNAi) WBPaper00024497
- lpd-5: (RNAi) WBPaper00004402; (RNAi) WBPaper00006395
- E03H4.8: (RNAi) WBPaper00006395
- snr-1: (RNAi) WBPaper00024497; (RNAi) WBPaper00029258
- rps-13 (Small ribosomal subunit protein uS15): (RNAi) WBPaper00006395; (RNAi) WBPaper00024497
- ptr-25: (RNAi) WBPaper00024497
- bet-1: (RNAi) WBPaper00024497; (RNAi) WBPaper00029258
- krr-1: (RNAi) WBPaper00006395
- mrpl-37: (RNAi) WBPaper00006395; (RNAi) WBPaper00029258
- R07E5.19 (Vacuolar ATPase assembly integral membrane protein VMA21 homolog): (RNAi) WBPaper00004651
- T23G7.2: (allele) WBPaper00038168
- tppp-1: (RNAi) WBPaper00024497
- vps-32.1: (RNAi) WBPaper00006395
- sars-1: (RNAi) WBPaper00006395; (RNAi) WBPaper00024497
- T09A5.5: (RNAi) WBPaper00005654; (RNAi) WBPaper00006395
- rps-17: (RNAi) WBPaper00006395; (RNAi) WBPaper00024497; (RNAi) WBPaper00029258; 1 more
- H06I04.3 (Putative rRNA methyltransferase;rRNA methyltransferase): (RNAi) WBPaper00004651; (RNAi) WBPaper00006395
- nhr-40: (RNAi) WBPaper00028428
- arch-1: (RNAi) WBPaper00031057
- rsp-8 (RNA-binding protein;RRM domain-containing protein): (RNAi) WBPaper00004403; (RNAi) WBPaper00029258
- C56A3.8: (RNAi) WBPaper00029258
- emb-25: (allele) WB:WBVar00145378
- F09E10.5: (RNAi) WBPaper00029258
- F29A7.6: (RNAi) WBPaper00006395
- his-15: (RNAi) WBPaper00026769; (RNAi) WBPaper00040559
- unc-59: (RNAi) WBPaper00029258
- ina-1: (allele) WBPaper00032026
- Y75B8A.7 (U3 small nucleolar ribonucleoprotein MPP10): (RNAi) WBPaper00006395
- vha-16: (RNAi) WBPaper00024497
- F56A11.14: (allele) WBPaper00005631
- cir-1: (allele) WBPaper00036278; (RNAi) WBPaper00004402; (RNAi) WBPaper00029258
- tat-4: (RNAi) WBPaper00029258
- stl-1: (RNAi) WBPaper00029258
- dsh-1: (RNAi) WBPaper00026633
- skr-17: (RNAi) WBPaper00029258
- ndub-11: (RNAi) WBPaper00024497
- pbs-1 (Proteasome subunit beta): (RNAi) WBPaper00006395
- orc-1: (RNAi) WBPaper00029258
- tsp-15: (RNAi) WBPaper00024872
- his-37: (RNAi) WBPaper00029258
- taf-4 (Transcription initiation factor TFIID subunit 4): (RNAi) WBPaper00006395
- mcm-2 (DNA replication licensing factor MCM2): (RNAi) WBPaper00031057
- elc-1 (Elongin-C): (RNAi) WBPaper00006395
- F10E9.4: (RNAi) WBPaper00006395
- lelo-2: (RNAi) WBPaper00006395
- mag-1: (RNAi) WBPaper00006395; (RNAi) WBPaper00024497; (RNAi) WBPaper00029258
- dtmk-1: (RNAi) WBPaper00029258
- spp-5: (RNAi) WBPaper00004651
- ech-6: (RNAi) WBPaper00006395
- mesp-1: (RNAi) WBPaper00005599
- sec-5: (allele) WBPaper00027057
- B0412.7: (RNAi) WBPaper00006395; (RNAi) WBPaper00040559
- stt-3: (RNAi) WBPaper00006395
- F25H2.12: (RNAi) WBPaper00029258
- ifd-2: (RNAi) WBPaper00024590
- let-78: (allele) WBPaper00000427
- F59E12.17: (RNAi) WBPaper00024497
- wdr-46: (RNAi) WBPaper00005486
- pxl-1: (RNAi) WBPaper00004403; (RNAi) WBPaper00006395
- dpy-17: (RNAi) WBPaper00029258
- acn-1: (RNAi) WBPaper00006395
- ubc-1: (RNAi) WBPaper00024497; (RNAi) WBPaper00029258
- F23H12.5 (Flocculation protein FLO11): (RNAi) WBPaper00004651
- ogdh-1: (RNAi) WBPaper00006395
- dyn-1: (RNAi) WBPaper00006395; (RNAi) WBPaper00024497
- mdt-10: (RNAi) WBPaper00029258
- apg-1: (RNAi) WBPaper00006395
- daf-31: (RNAi) WBPaper00024497
- mrps-35 (Small ribosomal subunit protein mS35 mitochondrial conserved domain-containing protein): (RNAi) WBPaper00029258
- pat-12: (RNAi) WBPaper00006395
- T08B1.1: (RNAi) WBPaper00006395; (RNAi) WBPaper00024497
- ZK1127.5: (RNAi) WBPaper00005599; (RNAi) WBPaper00006395
- cct-2: (RNAi) WBPaper00006395; (RNAi) WBPaper00046852
- pat-9: (RNAi) WBPaper00006395
- Y45F10D.7: (RNAi) WBPaper00006395
- rpl-15: (RNAi) WBPaper00024497
- cars-1: (RNAi) WBPaper00006395; (RNAi) WBPaper00035931
- nifk-1: (RNAi) WBPaper00004403; (RNAi) WBPaper00006395; (RNAi) WBPaper00005486
- rgr-1: (RNAi) WBPaper00005599; (RNAi) WBPaper00031057; (RNAi) WBPaper00036429
- did-2: (RNAi) WBPaper00006395; (RNAi) WBPaper00024497; (RNAi) WBPaper00025169
- sdz-30: (RNAi) WBPaper00006395
- ufd-1: (RNAi) WBPaper00006395; (RNAi) WBPaper00024497; (RNAi) WBPaper00025163
- C50F4.6: (RNAi) WBPaper00006395; (RNAi) WBPaper00029258
- hpo-18: (RNAi) WBPaper00029258
- hrpu-1: (RNAi) WBPaper00006395
- ncbp-2: (RNAi) WBPaper00004402; (RNAi) WBPaper00006395; (RNAi) WBPaper00029258
- gsox-1: (RNAi) WBPaper00006395
- sart-3: (RNAi) WBPaper00005599
- F33D11.10 (RNA helicase): (RNAi) WBPaper00029258
- nduf-6: (RNAi) WBPaper00004402; (RNAi) WBPaper00006395; (RNAi) WBPaper00029258
- cox-6B: (RNAi) WBPaper00006395
- rpl-10L: (RNAi) WBPaper00006395; (RNAi) WBPaper00024497; (RNAi) WBPaper00047025
- cdk-9: (RNAi) WBPaper00006395
- wbp-4: (RNAi) WBPaper00029258
- rpl-36: (RNAi) WBPaper00006395
- nst-1: (allele) WBPaper00032132; (RNAi) WBPaper00004651; (RNAi) WBPaper00006395
- cha-1: (allele) WBPaper00041267
- rml-1: (RNAi) WBPaper00006395; (RNAi) WBPaper00024497
- D2024.5: (RNAi) WBPaper00006395
- syf-2: (RNAi) WBPaper00024497; (RNAi) WBPaper00029258
- vha-15: (RNAi) WBPaper00004651; (RNAi) WBPaper00005654
- eif-2Bgamma: (RNAi) WBPaper00006395; (RNAi) WBPaper00024497
- anr-7: (RNAi) WBPaper00005486
- T26A8.4: (RNAi) WBPaper00005599
- arf-5: (RNAi) WBPaper00006395; (RNAi) WBPaper00024497
- emc-6: (RNAi) WBPaper00024497
- ulp-2: (RNAi) WBPaper00029258
- col-157: (RNAi) WBPaper00006395
- F58F6.5: (RNAi) WBPaper00006395
- let-502: (allele) WBPaper00004448; (RNAi) WBPaper00006395
- jun-1: (RNAi) WBPaper00029258
- elo-6 (Long chain fatty acid elongase 6): (RNAi) WBPaper00044266
- dnj-21: (RNAi) WBPaper00006395
- spt-5: (RNAi) WBPaper00024497; (RNAi) WBPaper00040559
- sco-1: (RNAi) WBPaper00005654; (RNAi) WBPaper00006395; (RNAi) WBPaper00029258
- ifb-1: (RNAi) WBPaper00006395; (RNAi) WBPaper00040559
- rnp-7: (RNAi) WBPaper00029258
- his-19: (RNAi) WBPaper00006395
- C23G10.2: (RNAi) WBPaper00040559
- F55A12.12: (allele) WBPaper00031242
- nhr-23: (allele) WBPaper00065319; (RNAi) WBPaper00004742; (RNAi) WBPaper00006395
- sys-1 (Beta-catenin homolog sys-1): (RNAi) WBPaper00006395
- mua-3 (Transmembrane cell adhesion receptor mua-3): (RNAi) WBPaper00004651; (RNAi) WBPaper00004403; (RNAi) WBPaper00006395; 1 more
- W07E6.5: (RNAi) WBPaper00005599; (RNAi) WBPaper00006395; (RNAi) WBPaper00005486; 1 more
- nuo-3: (RNAi) WBPaper00004651; (RNAi) WBPaper00006395
- D1046.2: (RNAi) WBPaper00006395
- vgln-1: (RNAi) WBPaper00029258
- T28D6.5: (RNAi) WBPaper00029258
- mua-6: (allele) WB:WBVar00241535; (RNAi) WBPaper00040559
- gldi-1: (RNAi) WBPaper00006395; (RNAi) WBPaper00024497
- nekl-2: (RNAi) WBPaper00006395; (RNAi) WBPaper00024497
- B0285.17: (RNAi) WBPaper00029258
- set-1 (Histone-lysine N-methyltransferase set-1;SET domain-containing protein): (RNAi) WBPaper00005599
- rpl-24: (RNAi) WBPaper00004402; (RNAi) WBPaper00006395; (RNAi) WBPaper00024497
- C08F8.2: (RNAi) WBPaper00024497
- act-4: (RNAi) WBPaper00024497
- gsa-1: (allele) WB:WBVar00239218
- tads-1 (Replication termination factor 2): (RNAi) WBPaper00006395
- rpl-35: (RNAi) WBPaper00006395; (RNAi) WBPaper00024497
- T19E7.24: (allele) WBPaper00050047
- mrpl-45: (RNAi) WBPaper00031869
- lpd-6 (Brix domain-containing protein): (RNAi) WBPaper00004651; (RNAi) WBPaper00006395; (RNAi) WBPaper00024497
- hmg-4: (RNAi) WBPaper00006395; (RNAi) WBPaper00036429
- mct-6: (RNAi) WBPaper00006395
- skr-10: (RNAi) WBPaper00029258
- rbm-25: (RNAi) WBPaper00004651
- rpl-34: (RNAi) WBPaper00024497
- pro-2 (Nucleolar complex protein 2 homolog): (RNAi) WBPaper00006395
- larp-1: (RNAi) WBPaper00029258
- his-7: (RNAi) WBPaper00006395; (RNAi) WBPaper00029258
- his-4: (RNAi) WBPaper00006395; (RNAi) WBPaper00029258
- F49C12.12: (RNAi) WBPaper00006395; (RNAi) WBPaper00040559
- wbp-11: (RNAi) WBPaper00005599
- D1007.20: (RNAi) WBPaper00004402; (RNAi) WBPaper00006395; (RNAi) WBPaper00024497
- prp-19 (Pre-mRNA-processing factor 19): (RNAi) WBPaper00029258
- vps-34 (Phosphatidylinositol 3-kinase catalytic subunit type 3): (RNAi) WBPaper00006395
- aex-5: (RNAi) WBPaper00024497
- cdc-25.2: (allele) WB:WBVar00145383
- nog-1: (RNAi) WBPaper00006395; (RNAi) WBPaper00024497; (RNAi) WBPaper00041257
- rpl-17: (RNAi) WBPaper00006395; (RNAi) WBPaper00024497; (RNAi) WBPaper00029258; 1 more
- mog-7: (RNAi) WBPaper00006395; (RNAi) WBPaper00029258
- his-66: (RNAi) WBPaper00029258
- mrpl-22: (RNAi) WBPaper00029258
- let-767: (RNAi) WBPaper00004403; (RNAi) WBPaper00006395; (RNAi) WBPaper00024497
- svh-1: (allele) WBPaper00046103
- arx-7: (RNAi) WBPaper00004651; (RNAi) WBPaper00029258
- T06E6.1: (RNAi) WBPaper00005599; (RNAi) WBPaper00006395
- mlt-11: (RNAi) WBPaper00006395
- rfp-1: (RNAi) WBPaper00005599; (RNAi) WBPaper00029258
- ubc-9: (RNAi) WBPaper00004651
- pbs-2: (RNAi) WBPaper00006395; (RNAi) WBPaper00040559
- ZK512.11: (RNAi) WBPaper00031057
- dcp-66: (RNAi) WBPaper00004651
- mdt-11: (RNAi) WBPaper00006395
- ears-2: (RNAi) WBPaper00029258
- cytb-5.2: (RNAi) WBPaper00029258
- rps-8: (RNAi) WBPaper00006395; (RNAi) WBPaper00024497; (RNAi) WBPaper00029254
- tir-1: (RNAi) WBPaper00029258
- clec-171: (RNAi) WBPaper00029258
- D2096.6: (RNAi) WBPaper00029258
- C37C3.2 (Eukaryotic translation initiation factor 5): (RNAi) WBPaper00006395; (RNAi) WBPaper00024497
- Y48B6A.25: (RNAi) WBPaper00024497
- cct-5: (RNAi) WBPaper00006395; (RNAi) WBPaper00024497; (RNAi) WBPaper00046852
- mff-2: (RNAi) WBPaper00036429
- kin-2: (RNAi) WBPaper00006395; (RNAi) WBPaper00024985
- rpac-40: (RNAi) WBPaper00004651; (RNAi) WBPaper00006395; (RNAi) WBPaper00044530
- acs-1: (RNAi) WBPaper00039810; (RNAi) WBPaper00042257
- pho-1: (allele) WBPaper00024976; (RNAi) WBPaper00029258
- F28D1.13: (RNAi) WBPaper00024497
- rpl-36A: (RNAi) WBPaper00006395; (RNAi) WBPaper00029258
- F09E5.11: (RNAi) WBPaper00006395
- stn-1 (Syntrophin-1): (RNAi) WBPaper00006395
- F08G2.11: (RNAi) WBPaper00029258
- mrpl-17 (Large ribosomal subunit protein bL17m): (RNAi) WBPaper00006395
- hhat-2: (RNAi) WBPaper00024497
- ptc-1 (Protein patched homolog 1;SSD domain-containing protein): (RNAi) WBPaper00006395; (RNAi) WBPaper00004265
- Y71F9AL.12: (RNAi) WBPaper00006395
- rml-4: (RNAi) WBPaper00006395
- rps-15A: (RNAi) WBPaper00006395; (RNAi) WBPaper00024497; (RNAi) WBPaper00040559
- mrpl-15: (RNAi) WBPaper00006395
- lin-36: (RNAi) WBPaper00024320
- clpp-1: (RNAi) WBPaper00006395
- dpm-1: (RNAi) WBPaper00040722
- his-65: (RNAi) WBPaper00029258
- ppat-1: (RNAi) WBPaper00004403
- col-94: (RNAi) WBPaper00006395
- ahcy-1: (RNAi) WBPaper00004402; (RNAi) WBPaper00006395; (RNAi) WBPaper00024497
- fdps-1: (RNAi) WBPaper00024497
- mlst-8: (RNAi) WBPaper00006395
- let-754: (RNAi) WBPaper00006395; (RNAi) WBPaper00047025
- wdr-12: (RNAi) WBPaper00004402; (RNAi) WBPaper00006395; (RNAi) WBPaper00005486; 1 more
- npp-10 (Nuclear pore complex protein Nup98): (RNAi) WBPaper00006202; (RNAi) WBPaper00040559
- tre-1: (RNAi) WBPaper00036429
- htp-3: (RNAi) WBPaper00024497
- apm-1: (RNAi) WBPaper00004651; (RNAi) WBPaper00006395; (RNAi) WBPaper00024560; 1 more
- glb-12: (RNAi) WBPaper00006395
- sqv-1: (allele) WBPaper00031153
- rpl-31: (RNAi) WBPaper00029258
- swsn-6: (RNAi) WBPaper00024320
- tbx-2: (RNAi) WBPaper00006395
- cdc-48.3: (RNAi) WBPaper00006395; (RNAi) WBPaper00029258
- dnj-25: (RNAi) WBPaper00004538; (RNAi) WBPaper00006395
- thoc-2: (RNAi) WBPaper00005599
- pha-4: (RNAi) WBPaper00006395; (RNAi) WBPaper00029258
- iffb-1: (RNAi) WBPaper00004651
- his-55: (RNAi) WBPaper00006395
- wars-1: (RNAi) WBPaper00006395
- cpsf-3: (RNAi) WBPaper00004651
- snr-2: (RNAi) WBPaper00006395; (RNAi) WBPaper00024497; (RNAi) WBPaper00029258
- cul-1: (RNAi) WBPaper00024497; (RNAi) WBPaper00029258
- duo-1: (allele) WB:WBVar00249956; (RNAi) WBPaper00029258
- hmg-3: (RNAi) WBPaper00005599; (RNAi) WBPaper00006395
- T01C3.11: (RNAi) WBPaper00006395
- pir-1: (allele) WBPaper00027057
- K03B8.4: (RNAi) WBPaper00005599
- C43E11.9 (60S ribosome subunit biogenesis protein NIP7 homolog): (RNAi) WBPaper00006395
- usp-50: (RNAi) WBPaper00006395
- pas-1: (RNAi) WBPaper00024497
- hrde-1: (RNAi) WBPaper00006395
- lpd-3: (RNAi) WBPaper00006395
- inx-3: (RNAi) WBPaper00006395
- nol-14: (RNAi) WBPaper00004402; (RNAi) WBPaper00006395; (RNAi) WBPaper00024497
- rab-5: (RNAi) WBPaper00006395; (RNAi) WBPaper00031805; (RNAi) WBPaper00030935; 1 more
- eif-2Bdelta: (RNAi) WBPaper00005599; (RNAi) WBPaper00006395; (RNAi) WBPaper00032136
- ntl-3: (RNAi) WBPaper00029258
- hsp-3: (RNAi) WBPaper00006395; (RNAi) WBPaper00025202
- sft-4: (RNAi) WBPaper00004651; (RNAi) WBPaper00006395; (RNAi) WBPaper00025129; 1 more
- rpl-5: (RNAi) WBPaper00006395; (RNAi) WBPaper00024497; (RNAi) WBPaper00040559
- cbp-2: (RNAi) WBPaper00024497
- let-504: (allele) WBPaper00040589
- C32F10.9: (RNAi) WBPaper00036429
- utp-20: (RNAi) WBPaper00005654; (RNAi) WBPaper00006395
- vab-10: (RNAi) WBPaper00006395
- dve-1: (RNAi) WBPaper00006395
- unc-108: (allele) WBPaper00031470; (RNAi) WBPaper00030935; (RNAi) WBPaper00047025
- pigb-1: (RNAi) WBPaper00006395; (RNAi) WBPaper00024497; (RNAi) WBPaper00029254; 1 more
- F18A1.11: (RNAi) WBPaper00029258
- Y17G7B.18 (putative RNA methyltransferase Y17G7B.18): (allele) WB:WBVar00251960; (RNAi) WBPaper00004651
- C47E8.4: (RNAi) WBPaper00024497
- saps-1: (RNAi) WBPaper00006395
- F57B9.3: (RNAi) WBPaper00006395; (RNAi) WBPaper00024497; (RNAi) WBPaper00029254; 1 more

Further genes annotated to more specific terms (201):
21ur-15013, 21ur-15445, aha-1, ain-2, alh-8, ama-2, anr-42, ascc-1, asna-1, atf-6, C08F8.10, C09G4.4, C16C10.8, C32E12.4, C34E10.10, C34E10.12, C46G7.1, cbs-1, ceh-20, ceh-51, chaf-2, chn-1, chp-1, cid-1, cox-6A,
cul-4, cup-5, D2092.8, daf-15, dbr-1, ddb-1, dpy-28, dyf-7, eat-4, egg-6, egl-43, ekl-4, emb-1, emb-11, emb-4, eri-1, exos-2, exos-8, eya-1, F10E7.6, F13H8.2, F22E5.12, F38H4.4, F53A3.7, F54D5.5,
fdx-2, fkh-2, frh-1, fzr-1, glp-1, glrx-5, gob-1, gpb-1, homt-1, hphd-1, inx-6, itr-1, K04G7.1, K11H3.2, kel-1, kgb-1, kin-3, lag-1, lag-2, lat-1, let-23, let-273, let-274, let-275, let-276,
let-277, let-282, let-284, let-376, let-387, let-388, let-390, let-391, let-392, let-393, let-394, let-398, let-399, let-464, let-514, let-52, let-520, let-521, let-524, let-528, let-530, let-539, let-542, let-543, let-552,
let-657, let-658, let-659, let-661, let-75, let-764, let-765, let-79, let-80, let-81, let-82, let-83, let-85, let-86, let-88, let-89, let-90, lim-7, lin-38, lin-49, mboa-6, mdt-17, mes-2, mes-3, mes-4,
mes-6, mir-4932, mrpl-36, mrps-28, mrps-31, mtm-1, mup-1, ndx-4, nhr-67, nipi-3, nol-6, npp-16, odd-1, pek-1, pes-1, pfas-1, pha-2, pll-1, pmk-1, pmt-2, pop-1, prx-3, pst-1, ptr-10, puf-12,
pun-1, pwp-1, R04B5.6, rib-2, riok-2, rml-3, rnf-121, rol-3, rpb-2, rpb-5, rpoa-1, rps-18, rsr-1, sams-1, sec-15, sep-1, sma-8, spl-1, sre-23, sumv-2, T01G5.8, T06A10.2, T09B4.2, T10B5.3, tag-307,
tnt-4, tsct-1, ttc-1, ubc-20, unc-103, unc-37, unc-62, unc-70, urb-1, vab-23, vav-1, vps-45, W09C5.1, wts-1, wwp-1, Y23H5B.5, Y37H9A.5, Y54E10A.10, Y71G12B.30, Y73B6BL.22, Y92C3B.5, Y94H6A.5, Y95D11A.t1, ZC239.3, ZK512.7,
zyg-7
